# oocyte/zygote/embryo maturation arrest 22

Organism: Rattus norvegicus
Source: Rat Genome Database disease ontology annotations
Evidence codes: ISO sequence orthology

An oocyte/zygote/embryo maturation arrest that is characterized by female infertility due to oocyte maturation arrest, primarily at the germinal vesicle or metaphase I stages and that has material basis in homozygous or compound heterozygous mutation in the PABPC1L gene on chromosome 20q13.12.

Genes annotated directly (1):
- Pabpc1l (poly(A) binding protein, cytoplasmic 1-like): ISO from ClinVar; ISO from OMIM

Identifier: DOID:0061324
Synonyms: OZEMA22
Parent terms: is a autosomal recessive disease; is a oocyte/zygote/embryo maturation arrest; is a Female Infertility
